Organism: Homo sapiens
Source: Enrichr library MAGMA Drugs and Diseases
Set type: genes mapped to variants associated with a trait
Resource: https://github.com/nybell/drugsets/tree/main/DATA/GENESETS

Genes (31):
MBP PTPRC BMP7 CYP2C9 GSTA1 DROSHA ABCB1 AR GATA3 CYP1A2 CXCL12 TYMS CALCA GSTM1 TG VWF APOE ITGB2 CYP2D6 CYP3A4 MC2R DOK5 HSD17B10 GSTP1 CTLA4
NR3C1 CYP2C19 ANXA1 TPMT IFNG HSD11B1

Set: Congenital Adrenal Hyperplasia
